# hsa-miR-664

Organism: Homo sapiens
Source: Harmonizome dataset TargetScan Predicted Conserved microRNA Targets
Set type: microRNA
Association: target gene-microRNA associations predicted using conserved miRNA seed sequences
Measurement: association by computational motif search

microRNA 664a. microRNAs (miRNAs) are short (20-24 nt) non-coding RNAs that are involved in post-transcriptional regulation of gene expression in multicellular organisms by affecting both the stability and translation of mRNAs. miRNAs are transcribed by RNA polymerase II as part of capped and polyadenylated primary transcripts (pri-miRNAs) that can be either protein-coding or non-coding. The primary transcript is cleaved by the Drosha ribonuclease III enzyme to produce an approximately 70-nt stem-loop precursor miRNA (pre-miRNA), which is further cleaved by the cytoplasmic Dicer ribonuclease to generate the mature miRNA and antisense miRNA star (miRNA*) products. The mature miRNA is incorporated into a RNA-induced silencing complex (RISC), which recognizes target mRNAs through imperfect base pairing with the miRNA and most commonly results in translational inhibition or destabilization of the target mRNA. The RefSeq represents the predicted microRNA stem-loop. [provided by RefSeq, Sep 2009] (NCBI Entrez Gene Database, 100302234)

Genes (639):
PKLR, GPHN, DAZ3, ST20, ZNF227, NCAPD2, ZNF710, MARCHF7, ARHGAP33, DAZ2, DAZ1, METTL5, PAX3, YTHDC2, SLC10A2, IRF2, ILRUN, MSH3, PRSS35, DAZ4, PPP4R4, PCDHB10, FAM20B, CCDC178, PRTG,
ARMC2, ADCYAP1, GPRASP3, NOL3, HS6ST3, PPP1R12A, PLP2, FOXO4, ZNF532, PHIP, ARID1A, RNF157, MYOG, TAF9, EGFR, LIN28A, OR9Q1, NMI, UVRAG, COPG1, MYH15, QSOX2, DST, C9orf40, CYCS,
BAP1, SPA17, IL17RB, CPEB4, GAL3ST4, CFAP20, RSBN1, FOXD3, BCL2A1, ARMCX3, ME1, ATOH8, TSEN15, MREG, SLC36A1, ZNF280D, SH3BGRL, POLQ, BMX, TCEAL7, LPP, MAP3K2, CSAD, IGDCC4, TCF7L2,
STRAP, GPR155, ACVR2A, STRC, ABHD11, SLC12A3, IRF8, UBE2D3, ATP13A3, CMC4, KCMF1, SFI1, YES1, CIMIP1, SYNDIG1, ACSL6, GPRASP2, MEST, C1QTNF7, ARMCX5-GPRASP2, LTBP2, SNAP25, GNPNAT1, ALX1, ZNF423,
OTUD6B, CCDC81, BICDL1, IFT20, ZFHX3, OSBPL6, DBT, ADAM19, TMPRSS15, CYP26A1, PHF6, STT3A, C15orf62, OTUD1, ABHD17B, C1D, FCER1A, ANKRD10, BCL2L15, MED13, IGSF11, NABP1, CCNC, TMEM62, PDRG1,
DNAJB11, AHCYL1, E2F5, BRINP3, NEK7, PTCHD1, RPP30, NET1, RBM26, CCSER2, SQLE, SORL1, PHOX2B, SPCS3, PDPK1, GNS, ACOT13, CXCL8, MAGEE2, SNX13, IRS1, PTPRD, SNX1, SMYD1, SLC2A13,
ERCC6L2, DMXL1, SERINC1, ACTR8, SEPSECS, SLC5A7, ZNF684, VTCN1, KLHL42, BHLHE40, ADGRB3, LRRC8B, PTPRT, ETV6, KDM4B, IMPACT, ZNF451, RRM2, INO80D, ARHGEF3, LINC03122, TM4SF4, TNS3, PTER, TNFAIP1,
USH2A, MRPS25, NUFIP2, SSR3, KLHL2, EXD1, ERLIN1, CA5B, URGCP, SYNRG, NUDT12, DENND4A, IL1A, BACH2, GABRB3, SPEF2, MYNN, ENO4, TBC1D4, HOOK3, ATP11C, EN2, WDR26, MDGA2, IFIT5,
SSPN, FUT9, ABHD6, SLC1A4, KCTD12, IRAK3, SZRD1, ZNF704, GSR, MED8, ADD3, GPR180, IL17A, GLIS3, SPOPL, PPP1CA, HAL, SKIL, NLN, AP5M1, FAM185A, BIVM-ERCC5, CLUH, METTL8, ERCC5,
CYFIP2, PKIB, FKTN, CLECL1, PARM1, EML4, SLC24A4, ZDBF2, CTCFL, HP1BP3, ANKIB1, SYNPO2, ARL1, RNLS, CNNM2, ADGRF3, SVOPL, HNRNPDL, USF3, MID1, MYPN, KIF14, GABBR2, CUL3, ADAMTS9,
CAPRIN1, TMEM260, DPYSL2, SLC30A5, AKIRIN1, CNTN3, GPBP1, CRACD, RREB1, NTN1, PRDM16, PDE7A, CNOT3, TMEM245, MSC, PBX3, ANKEF1, VDAC2, POC1B, MYEF2, UQCRB, FBXO21, R3HDM4, GSE1, ARID4B,
KCNH2, LZTS1, SEC24C, ZNF781, KCTD9, UBE2H, CASK, GRB2, SPIRE1, ZMYND11, CMTR2, SAMD4B, RRAGA, ELMOD1, DAZAP2, RNF121, SLC4A4, ISY1-RAB43, RAB43, NWD2, TAMM41, SLC1A2, NCOR2, SPSB4, MARCHF2,
PDE5A, PRDM4, TNMD, SNAPC3, GPR137C, DMXL2, GATA6, ELOA, ZNF618, GPC6, TANC2, EFHD2, SERPINE1, ACVR1C, NOVA1, LYPD6, LRP2, GOLIM4, IPMK, ZNF706, CYBRD1, CPD, MED13L, OSBPL8, STK35,
APAF1, CNGB1, IL18R1, CDC73, PBX1, IPO7, CNIH2, GCOM1, MIER1, HERPUD2, GRID1, HS6ST1, RSAD2, SOST, R3HDM2, VANGL1, CHD9, ZSWIM5, USP47, BBC3, ATP2A2, NCOA3, MME, GNG2, TADA2B,
UBE2B, PTCH1, PAPOLG, DROSHA, RIGI, RUNX1, BMPR2, TGFBR2, FOXP2, EFNB2, BUB3, FAM81A, ABI3BP, TBX15, CLCN5, NPEPPS, SMDT1, OIP5, PRKCA, SOCS6, CBX7, SCN9A, RAB1A, ZNF22-AS1, NFAT5,
SP7, CDK13, MCCC2, NTM, GRIK3, HPCAL4, ARMCX2, C18orf54, HDLBP, PRSS23, CNOT2, LGI2, ARL5A, RGMB, MBOAT2, TNKS, USH1G, SERBP1, IGF2BP1, EMCN, SLC13A1, CYBB, GOLGA1, COMMD2, ZC3H12C,
DCLK1, SNX9, ANAPC11, FLVCR1, NYAP2, NEDD4L, SERPINF2, TCEANC2, USP7, WDR33, HOXB13, MNT, MBD2, MYL3, IPO5, WDR45, CHIC1, MINAR1, RAD18, KCNH1, UBE2M, PDE3B, BAG4, ARMC8, SREK1IP1,
PLEKHM3, RPS6KA3, NGEF, DMRTB1, HSDL1, GPR82, HOXA1, BEND4, OLIG3, OPCML, TMOD2, PARP9, APPBP2, PHLDB2, SH2D4B, FZD4, BRCA1, RABEP1, SMAD4, BMP7, NCS1, SEMA4G, EIF4E3, SPPL3, ERMP1,
ELAVL1, GIPC2, PKNOX2, CAPN7, GRIA2, AHCTF1, IPO9, IL20RA, GSKIP, PI4K2A, ENAH, NR2C2, NAMPT, FAR1, KMT5A, VAX1, CEP68, TAOK1, TMEM94, MYH10, CAPN5, SNCB, SYNM, JMY, DDX19A,
IKZF4, PJA2, SSH2, AGFG1, FCRL5, ALKBH1, SMG1, ATG7, ENTPD7, RAB2A, SENP7, NCALD, DDHD1, CHURC1, TENM3, SHB, TRIM2, SMG5, MIEF1, ADO, LPCAT2, MMP2, CLASP2, ATP6V1A, ZNF185,
RAB3IP, CALML4, KDM5A, MBNL2, KPNA4, STEAP4, KMT2A, SLC17A4, PTP4A1, AKNA, FXR1, DACH1, MIGA1, MAMDC2, PICALM, NEGR1, CTBP1, CAB39, HDAC4, KLF12, RXRA, SOBP, TBC1D12, POLI, GPCPD1,
DUSP16, COPS2, RBMS3, AHCYL2, ATG2B, SEC62, NUS1, EEIG1, LIN28B, GREM1, THRB, HLF, SLC35B4, VTI1A, RAD1, COL4A4, PPP1CB, SDK1, DCUN1D5, NRXN3, PRRG1, ZNF507, EHF, CYB5R5, LRRTM3,
PLAG1, BCAT1, FAT3, AUTS2, PELI2, GABRB2, DCP2, ARID1B, SLC35E1, C21orf91, CACNA1C, TEAD1, FBXL17, ANKRD28, PI15, GFPT1, PALM2AKAP2, ZKSCAN2, SLC23A2, HIPK2, NR4A3, MAP4K4, FOXP1, FLG2, ARL4C,
WDR35, ATXN1, BLOC1S6, FAM117B, PHC3, LRRK1, TSHZ2, DESI2, KL, DLGAP2, CD96, ZBTB8A, MCUR1, DNAJC21, ABI2, TENM4, ELAPOR2, ARHGAP5, DNAL1, NFIA, SEMA5A, CHML, CD59, LMO4, DCP1A,
TTC9, ARF6, ZNF148, GATAD2B, ST8SIA2, ONECUT2, TLCD5, KIAA1549L, SLC15A2, ARFGEF3, LSM8, KIAA1549, MS4A2, MTR, IGDCC3, OTULINL, FBXO33, FOXJ3, LPGAT1, TWSG1, ENTPD1, RC3H1, SETD7, SSR1, NUAK1,
BRWD3, PDE4D, FZD3, NSL1, ST8SIA4, ZHX3, CPM, SAMD12, ERCC4, NFYA, TRAF6, TBC1D30, TMEM64, SEC14L2

Link: http://www.targetscan.org/cgi-bin/targetscan/vert_70/targetscan.cgi?mirg=hsa-miR-664
